# BCL6 human tf ARCHS4 coexpression

Organism: Homo sapiens
Source: Enrichr library ARCHS4 TFs Coexp
Set type: genes whose expression correlates most with the named gene across public RNA-seq samples
Resource: http://amp.pharm.mssm.edu/archs4

Genes (299):
ABCA7, ABTB1, AC018755.18, ACSL1, ADAM8, ADGRE1, ADGRE2, ADGRE3, ADGRE5, ADGRG3, AKNA, ALOX5, ALPL, AOAH, AP5B1, APBB1IP, APOBEC3A, AQP9, ARAP1, ARAP3, ARHGAP25, ARHGAP27, ARHGAP30, ARHGAP4, ARHGAP45,
ARHGAP9, ARRB2, ATG16L2, BCL3, BST1, C10orf105, C19orf38, C5AR1, CCDC88B, CCR1, CCR3, CD300LB, CDC42SE1, CEACAM3, CEACAM4, CEBPB, CFP, CHST15, CLEC12A, CLEC12B, CLEC4D, CLEC4E, CLEC7A, CORO1A, COTL1,
CPPED1, CR1, CSF2RB, CSF3R, CSK, CTD-3088G3.8, CTDSP1, CTSS, CXCR1, CXCR2, CYBC1, CYP4F3, CYTH1, CYTH4, DENND3, DHX34, DOK3, DPEP2, DYSF, EFHD2, EHBP1L1, ELL, EVI2B, FAM157A, FCGR1A,
FCGR1BP, FCGR3A, FCGR3B, FCN1, FFAR2, FGD3, FGL2, FGR, FKBP8, FLOT2, FMNL1, FOXO4, FPR2, FRAT1, FRAT2, GAB2, GBP2, GCA, GIMAP8, GLIPR2, GLT1D1, GMIP, GNAI2, GPSM3, GRK2,
GRK6, HCAR2, HCAR3, HCG27, HCK, HCLS1, HK3, HLA-A, HLA-B, HLA-C, HLA-E, HRH2, ICAM3, IFITM2, IGSF6, IL17RA, IL1R2, IL6R, IMPDH1, IQSEC1, IRF1, ITGAM, ITGAX, ITGB2, ITM2B,
JAK3, JAML, KCNE3, KDM6B, LAPTM5, LCP1, LFNG, LILRA1, LILRA2, LILRA5, LILRA6, LILRB2, LILRB3, LIMK2, LITAF, LLNLF-173C4.2, LRCH4, LRP10, LRRC25, LRRK2, LSP1, LST1, LYN, MAP3K3, MBD6,
MBOAT7, MCL1, MED25, MEFV, MEGF9, MMP25, MNDA, MOB3A, MPEG1, MSRB1, MX2, MXD1, MYD88, MYO1F, NADK, NAMPT, NBEAL2, NCF1, NCF1B, NCF1C, NCF2, NCF4, NFAM1, NIBAN1, NLRC4,
NLRP12, NOD2, NTNG2, OR52K3P, OSCAR, P2RY13, PADI2, PADI4, PBX2, PHC2, PHOSPHO1, PIK3CD, PIK3R5, PILRA, PLBD1, PLCB2, PLEKHO2, PLXNC1, PPM1M, PPP1R18, PREX1, PRKCD, PROK2, PSTPIP1, PTAFR,
PTPRJ, PXN, R3HDM4, RAB43, RARA, RASGRP4, RASSF2, RASSF3, RASSF5, RELT, RGL2, RGS14, RGS19, RHOG, RIPOR2, RNF149, RNF166, RNPEPL1, RP11-120K18.3, RP11-206L10.2, RP11-34P13.15, RP11-34P13.16, RP4-669L17.8, RPS6KA1, RXRA,
S100A8, S100A9, S1PR4, SAP25, SBNO2, SEC14L1, SECTM1, SELL, SELPLG, SEMA4D, SH3BP2, SHKBP1, SIGLEC10, SIGLEC14, SIGLEC5, SIGLEC9, SIRPA, SIRPB1, SIRPB2, SLC11A1, SLC12A9, SLC45A4, SLC46A2, SLC6A6, SMAP2,
SORL1, SPI1, SSH2, STAT5B, STAT6, STEAP4, STK40, STX11, STXBP2, TAP1, TAP2, TCIRG1, TECPR2, TFEB, TGFB1, THEMIS2, TLR1, TLR2, TLR4, TLR6, TLR8, TMEM154, TMEM71, TNFAIP2, TNFRSF10C,
TNFRSF1A, TNFRSF1B, TRANK1, TRAPPC14, TREM1, TREML3P, TRIM25, TSC22D4, TXNIP, TYK2, TYMP, TYROBP, VASP, VNN2, VSIR, WAS, WDTC1, WIPF1, XPO6, YPEL3, ZBTB7B, ZDHHC18, ZNF467, ZYX
